DisGeNET Gene-Disease Associations
Organism: Homo sapiens
Source: Harmonizome
Gene-disease associations sourced from curated repositories, GWAS catalogues, animal models and the scientific literature

## Primary Lung Lymphoma
Genes: BIRC3, IGH, MALT1

## Vitamin D-Resistant Rickets
Genes: CYP24A1, FGF23, PHEX, PTH, RELB, VDR

## Umbilical Cord Occlusion
Genes: SST, TH

## Classical Cystic Fibrosis
Genes: CFTR

## Seronegative Arthritis
Genes: CRYGD, NAF1

## Sensory And Autonomic Neuropathy
Genes: AIFM1

## Myofibroblastoma
Genes: ALK, CD34, DES, FOXO1, VIM, WT1

## Interphalangeal Osteoarthritis
Genes: IL10, IL6

## Finger Symphalangism
Genes: DYNC2H1, GDF5

## Atrophic, Patchy Alopecia
Genes: IKBKG

## Abnormality Of Femoral Epiphysis
An anomaly of a growth plate of a femur. (Human Phenotype Ontology, HP_0006499)
Genes: HSPG2

## Chronic Psychosis
Genes: ARSA, DRD4

## Hypersomnia, Recurrent
Genes: PER2, TRPV4

## Even-Plus Syndrome
Genes: AIFM1, HSPA9

## Sucrase-Isomaltase Deficiency, Congenital
Genes: ANPEP, SI

## Paraneoplastic Cerebellar Degeneration, Anti-Yo-Associated
Genes: ERBB2

## Burn-Mckeown Syndrome
Genes: EIF4A3, POLR1A, TXNL4A

## Chronic Alcoholic Hepatitis
Genes: CCL5, CXCL8, STS, SULT1E1, TNF

## Wegener'S Granulomatosis With Renal Involvement
Genes: PRTN3

## Acquired Hypophosphatemia
Genes: FGF23

## Aortic Wall Hypertrophy
Genes: AGT, CAT, MMP2

## Adenoid Cystic Carcinoma Of Lung
Genes: DDR2

## Ferro-Cerebro-Cutaneous Syndrome
Genes: PIGA

## Accessory Hepatic Duct
Genes: SLC25A10

## Hypocomplementemic Urticarial Vasculitis
Genes: DNASE1L3, MPO

## Urachal Cyst
Genes: RAC2

## Congenital Obstructive Azoospermia
Genes: ADGRG2

## Endometrioid Tumor
Genes: ARID1A, BCL2, PTEN

## Kayser-Fleischer Ring
Grey-green or brownish-pigmented ring in the deep epithelial layers at the outer border of the cornea. (Human Phenotype Ontology, HP_0200032)
Genes: ATP7B, CP

## Sarcoma Of The Extremity
Genes: TP53

